Signature: Breast_Cecco09_2genes
Species: Homo sapiens
Database: GeneSigDB
Description: Table 2. Genes common with main breast cancer genes signatures-2 genes common with Recurrence Score genes (Paik et al)
Tissue: Breast
Study organism: Human
Platform: Custom cDNA Array
Source paper: PMID 19930681, Table2-41

Genes (2):
MMP11 ESR1
